ZNF576 (zinc finger protein 576)
Homo sapiens, ChEA3, ARCHS4 co-expression library

Content: the 300 genes whose expression follows the factor's most closely across public RNA-seq samples

Co-expressed genes (300):
UBE2CP3, POLR2F, ANAPC11, MRPS17, ROMO1, MINK1, TIMM13, PBX2, ATXN7L3, BLTP2, GTF2A2, PHPT1, SNRPD2, TIMM8B, CDC42BPB, MRPL52, TLN1, POLR2L, TMEM258, POLR2I, MYH9, SP1, ISY1-RAB43, TIMM17B, PRRC2A,
NFE2L1, SNU13, COX6A1, RAD23B, FAM120A, GANAB, INPPL1, LSM3, SRRM2, SNRPD1, TOMM5, ATP5MC1, NHP2, SLIRP, NOP10, MRPL21, NDUFAB1, PPP1R9B, GNB1, MRPL27, COA6, NDUFA2, NDUFS5, SF3B5, TRMT112,
MRPS18C, LENG8, ACIN1, MRPS21, ATP6V0B, PICALM, ACTR2, NDUFA13, COX7A2, UQCR11, LYRM4, POLR3K, MRPL57, MRPS33, KDM5C, ELOB, COX17, LSM7, UQCR10, SUPT6H, NAA38, IGF2R, TMEM208, MRPL55, DTYMK,
RPAIN, TRIP12, RDH13, MTPN, NDUFA11, ATP6V1F, ESYT2, TAOK2, HNRNPL, PAM16, PPP3R1, SNRPG, BOLA3, POP7, CNPY2, NDUFA3, UQCRQ, HNRNPUL2-BSCL2, BAG6, EMC4, NDUFC2-KCTD14, PSMB5, MRPL51, FLII, PSMB1,
COX14, MRPL20, NDUFB4, ARHGAP35, CHD3, AKT1, NOP9, NDUFB8, ZBTB8B, PRKCSH, MPRIP, NME1, ZC3H7B, ATP5ME, SNRPF, MRPS24, EHBP1L1, DDX17, TSLIG1, SREBF2, SMIM26, EIF4B, ELOC, NDUFA6, CIC,
ARHGEF11, U2AF2, POLR2J, KLF13, TCF20, NDUFA7, UQCC3, HINT1, RPL26L1, SNRPC, BUD31, RNF181, COPS6, MIX23, TIMM10, ANAPC2, NDUFB6, PLCG1, LAMTOR5, ATP5MF, COXFA4, MRPL22, NUCB1, MSN, EEF2,
ADGRD2, SEC16A, ADD1, COX5B, COA3, FAM168B, CMC2, EMC6, ZBTB3, APP, INTS1, P2RX5-TAX1BP3, MRPL36, HDLBP, COX6B1, EEF1E1, WDR83OS, LASP1, BOLA2B, ANO6, TMEM147, MRPL11, IQGAP1, MOGS, TRAPPC2B,
PSMA7, TMEM63B, METTL2A, UBL5, ARHGEF2, SH3BP5L, HNRNPUL1, SNRNP70, NDUFV2, SEM1, GADD45GIP1, PPP6R1, STRN, UPF1, CNIH4, SBF1, KRT42P, RBM22P2, PET100, HYPK, PSMB7, AMD1P4, HSCB, ZNF664, AHNAK,
NDUFB2, PRPF8, MRPS12, DHODH, FLNA, SPTAN1, TMEM259, NDUFA9, SEPTIN9, GTF2I, TRAPPC2L, ANAPC15, IPO7, CLTC, PSPH, RTBDN, MRPS23, SF3B6, RPS27L, MEA1, PLXNB2, ATP1A1, NDUFB11, HNRNPUL2, PSMG3,
GEMIN7, EXOSC3, HSD17B10, KHNYN, GPR107, SSBP1, NACC1, ATP11B, VPS13D, RFC2, TMEM11, COA8, TXNDC17, UBR4, HIRA, CIAO2B, PSMB6, AAMDC, MPLKIP, LAMP1, YIF1A, TIMM17A, RPP21, KRTCAP2, WNK1,
CMTR1, CA5A, EIF4G1, ZDHHC5, ARF3, PRKACA, ZBTB7B, LSM5, DGUOK, COPS9, MGAT4B, BOLA2, UTP11, PSMA2, JAGN1, PSMB2, POLR1G, ATP5PO, CHCHD5, GLYR1, RPL15, SF1, CAPN1, ZNF716, TIMM22,
SRP14, CNOT12, FXN, RPUSD3, PRRC2B, RAPGEF1, NOP16, NEURL4, TXN2, COX7B, WDTC1, SMIM7, TCF23, MCL1, MTA2, PSPN, TM9SF3, CISD1, MRPS15, LAMTOR2, ABL1, MIF, ANXA6, METTL6, PDCD5
